Organism: Mus musculus
Source: miEAA, miRTarBase mature

microRNAs (4):
- mmu-miR-362-3p
- mmu-miR-717
- mmu-miR-329-3p
- mmu-miR-3097-3p

microRNA set: Nol9
